# E2f1 (E2F transcription factor 1) (part 2 of 4)

Organism: Mus musculus
Source: UniBind robust binding sites
Method: ChIP-seq peaks with a well-placed motif match, within 1000 bases of a transcription start site; from most of the collection's experiments

Genes with a site, most supported first, continued:
Psmd1, B3gnt7, Gm28626, Nucleolin, ENSMUSG00000073627, Dis3l2, Eif4e2, Gigyf2, Ngef, Dgkd, Usp40, Agap1, Gbx2, LOC102637806, Cops8, Ube2f, Erfe, Ilkap, Hes6, Per2, Ift54, Ndufa10, Gpc1, Dusp28, Rnpepl1,
5033417F24Rik, Capn10, Sned1, Mterf4, Gm28535, Thap4, Atg4b, Dtymk, Ing5, Fam174a, Macir, Pam, Tnfrsf11a, Zcchc2, Gm7160, Bcl2, Dsel, Rnu4atac, ENSMUSG00000107722, Tfcp2l1, Gm27184, Tmem185b, Lypd1, Tmem163, Dyrk3,
Eif2d, Nucks1, Slc45a3, Gm29103, Elk4, Cdk18, Gm29629, Lemd1, Blacat1, Klhdc8a, Tmcc2, Dstyk, Nfasc, Lrrn2, Pik3c2b, Sox13, Klhl12, Gm37935, Kdm5b, Syt2, Gm26783, Ube2t, Lgr6, Arl8a, Shisa4,
Lad1, Gpr25, Camsap2, Zfp281, Platr23, Dennd1b, Gm37045, Aspm, Cdc73, Glrx2, Uchl5, Ro60, Gm29170, Rnf2, ENSMUSG00000103238, Edem3, 2810414N06Rik, 1700025G04Rik, Rgl1, Arpc5, Smg7, Lamc1, Shcbp1l, Glul, Teddm2,
Mir8114, Gm9530, Stx6, BC034090, Acbd6, Tdrd5, ENSMUSG00000103705, Abl2, Fam20b, Ralgps2, ENSMUSG00000101905, Rabgap1l, Zbtb37, Gas5, Gm26224, Mettl13, Prrc2c, Ccdc181, Sft2d2, Mpc2, Dcaf6, Mpzl1, ENSMUSG00000091393, Pogk, Fam78b,
Gm16701, Uck2, ENSMUSG00000102909, Nuf2, Uhmk1, 4930500M09Rik, Gm6345, Nos1ap, B4galt3, Usp21, Dedd, Pigm, Rgs7, Pld5, Gm38101, Akt3, Gm26801, Desi2, 4930527J03Rik, Cox20, ENSMUSG00000086350, Kif26b, Smyd3, Sccpdh, Cdc42bpa,
Psen2, Gm31728, Lin9, Acbd3, Wdr26, Cnih3, Enah, Srp9, Degs1, Fbxo28, Trp53bp2, ENSMUSG00000073482, Capn2, Susd4, Dusp10, 1700056E22Rik, Mtarc2, Mark1, Iars2, Gm37785, Spata17, Gpatch2, Cenpf, Ptpn14, Smyd2,
Angel2, Vash2, Flvcr1, ENSMUSG00000097845, D730003I15Rik, Ppp2r5a, Lpgat1, Slc30a1, 1700034H15Rik, Rcor3, Kcnh1, A730013G03Rik, Sertad4, Gm15867, Cr1l, Zbtb2, Mtrf1l, Cnksr3, Lrp11, Pcmt1, Nup43, Lats1, Katna1, B430219N15Rik, Tab2,
Ust, Samd5, Stxbp5, ENSMUSG00000112146, Shprh, Fbxo30, ENSMUSG00000097007, Epm2a, Stx11, Ltv1, Phactr2, Fuca2, Aig1, Hivep2, ENSMUSG00000019865, Vta1, Heca, Abracl, Reps1, Nhsl1, Slc35d3, Pex7, Map7, Mtfr2, Hbs1l,
Sgk1, E030030I06Rik, Tbpl1, LOC139637970, Eya4, Ccn2, Enpp1, Epb41l2, Echdc1, ENSMUSG00000110830, Rnf146, Gm30698, Trmt11, Ncoa7, Hey2, Hddc2, Rnf217, Nkain2, Zup1, Calhm6, Dse, Hdac2, Slc60a2b, ENSMUSG00000097890, Amd1,
Wasf1, Cdc40, Cep57l1, Foxo3, Snx3, Nr2e1, Sec63, Sobp, 9030612E09Rik, Pdss2, Mtres1, Cd24a, Qrsl1, Rtn4ip1, Prep, Popdc3, Gm15934, Popdc1, Ascc3, Dcbld1, Gopc, Gm47580, Nus1, Cep85l, Gm47641,
Asf1a, Serinc1, Ccdc138, Sh3rf3, ENSMUSG00000055958, P4ha1, Mcu, ENSMUSG00000071280, Micu1, Dnajb12, Ddit4, Anapc16, Ascc1, Spock2, Psap, Unc5b, Sgpl1, Adamts14, Pald1, Nodal, Ppa1, Sar1a, ENSMUSG00000112581, Tysnd1, Macroh2a2,
Fam241b, Tspan15, Supv3l1, 4930507D05Rik, Ddx21, Gm47257, Stox1, Ccar1, Rufy2, Hnrnph3, Pbld2, Atoh7, Sirt1, Reep3, Jmjd1c, Nrbf2, Zfp365, Rtkn2, Ank3, Ccdc6, Fam13c, ENSMUSG00000037747, Bicc1, Ube2d1, Cisd1,
Bcr, Specc1l, Lrrc75b, Mif, Mmp11, Chchd10, Mcm3ap, Ybey, Pcbp3, Slc19a1, Pofut2, Gm10941, Adarb1, Pttg1ip, Trappc10, Agpat3, ENSMUSG00000112641, Syde1, ENSMUSG00000112021, Tektl1, Shc2, Gm47163, Tpgs1, Hcn2, Polrmt,
Rnf126, Palm, Med16, ENSMUSG00000095023, Wdr18, Grin3b, Tmem259, Sbno2, Cbarp, Cirbp, Efna2, Ndufs7, Rps15, Pcsk4, Reep6, Plk5, Mex3d, Onecut3, Rexo1, Klf16, Btbd2, Dot1l, Lingo3, Sppl2b, Lsm7,
Map2k2, Eef2, Zfr2, Pip5k1c, Hmg20b, Mfsd12, Fzr1, Dohh, Nfic, Celf5, Ncln, Tle5, Tdg, Hcfc2, 1700028I16Rik, Txnrd1, Chst11, Slc41a2, Washc4, Nuak1, Gm47962, Ckap4, Ric8b, Fhl4, Tmem263,
Pwp1, Ascl4, 1810014B01Rik, ENSMUSG00000054027, Ascl1, Gnptab, Chpt1, Utp20, Bltp3b, Anks1b, Ikbip, Apaf1, Cdk17, Elk3, Ntn4, Fgd6, Vezt, Gm49628, Plxnc1, Socs2, 5730420D15Rik, Nudt4, Eea1, Btg1, Atp2b1,
Ccdc59, Mettl25, Ppp1r12a, Pawr, Nav3, Zdhhc17, Phlda1, Tbc1d15, Rab21, ENSMUSG00000112301, Tmem19, Ptprb, Kcnmb4, Kcnmb4os2, Cnot2, Gm31593, Rab3ip, ENSMUSG00000112627, Frs2, Slc35e3, Rap1b, Dyrk2, Grip1, Helb, Llph,
Hmga2, Msrb3, ENSMUSG00000086522, Gns, Tbk1, Kics2, Srgap1, Rxylt1, Ppm1h, Mir8104, Mirlet7i, ENSMUSG00000112237, Mon2, Lrig3, Ctdsp2, Mettl1, Eef1akmt3, Marchf9, Cdk4, B4galnt1, Arhgef25, Kif5a, R3hdm2, Shmt2, Nxph4,
Zbtb39, Prim1, Atp5f1b, Snord59a, ENSMUSG00000111947, Baz2a, Gls2, Pan2, Cnpy2, Cs, Coq10a, Ankrd52, ENSMUSG00000088393, Smarcc2, Mir8105, Rps26, Cdk2, Ormdl2, Sarnp, Gdf11, Cd63, Sfi1, Gm12735, Eif4enif1, Morc2a,
Tug1, Gal3st1, Lif, Mtmr3, Cabp7, Nefh, Gas2l1, Emid1, Kremen1, Znrf3, Xbp1, Mrps24, Dbnl, Camk2b, Zmiz2, ENSMUSG00000086839, Purb, Ccm2, Gm24000, Adcy1, Igfbp3, Tns3, Hus1, Vwc2, Zpbp,
Ikzf1, ENSMUSG00000085652, Grb10, Cobl, Fbxo48, Eldr, Ppp3r1, Slc1a4, Aftph, Lgalsl, Peli1, Vps54, Ugp2, Gm12043, Wdpcp, Mdh1, B3gnt2, ENSMUSG00000092626, Commd1, Commd1b, Cct4, Fam161a, Usp34, Ahsa2, 1700030C12Rik,
Gm47279, Sanbr, Bcl11a, Prorsd1, ENSMUSG00000085165, Rps27a, Clhc1, Gm8098, ENSMUSG00000083990, Psme4, Bod1, Rhbdf1, Nprl3, Sh3pxd2b, Ubtd2, Stk10, Fgf18, Tlx3, Gm12116, Ranbp17, Kcnip1, Slit3, Ccng1, Ccnjl, Adra1b,
Rnf145, Clint1, Lsm11, Cyfip2, Trim41, Trim7, Cdk2ap1rt, Mgat1, Flt4, Rasgef1c, Tbc1d9b, Sqstm1, Mgat4b, Maml1, Hnrnph1, Rufy1, Clk4, Msantd5l, Col23a1, Phykpl, Sec24a, Jade2, Xtbd1, Ppp2ca, ENSMUSG00000093006,
ENSMUSG00000108218, Tcf7, Vdac1, Hspa4, Kif3a, A430108G06Rik, Slc22a5, P4ha2, Acsl6, Fnip1, Hint1, Tnip1, Ccdc69, Mfap3, Fam114a2, Galnt10, Sap30l, 2010001A14Rik, Larp1, Cnot8, Gemin5, Sh3bp5l, Zfp672, Rnf187, Iba57,
Guk1, Mrpl55, 2610507I01Rik, Wnt3a, Wnt9a, Mprip, Flcn, ENSMUSG00000087249, Nt5m, Med9, Med9os, Rai1, 4930412M03Rik, Llgl1, Flii, Top3a, Smcr8, Map2k3, Map2k3os, Kcnj12, Usp22, Prpsap2, Specc1, Zswim7, Ttc19,
Ncor1, Lrrc75a, Mmgt2, Hs3st3b1, Cox10, ENSMUSG00000087497, Elac2, Arhgap44, Zkscan6, Shisa6, Adprm, Sco1, Gas7, Ntn1, Myh10, Rpl26, Tmem107, Vamp2, Cntrob, Trappc1, Chd3, Wrap53, Atp1b2, Fxr2, Senp3,
Tnfsf13os, Tnfsfm13, Tnfsf12, Zbtb4, Eif5a, Ctdnep1, Elp5, ENSMUSG00000105100, Pld2, ENSMUSG00000072768, Mink1, Kif1c, Inca1, Zfp3, Rabep1, Rpain, Nup88, C1qbp, Dhx33, Wscd1, Pitpnm3, Smtnl2, Mybbp1a, Spns2, Ube2g1,
Ankfy1, Zzef1, Cyb5d2, Atp2a3, Camkk1, 4732414G09Rik, Rap1gap2, Pafah1b1, Mnt, Srr, Smg6, Mir22hg, Pitpna, Crk, Doc2b, Rflnb, Tlcd3a, Dbil5, Gemin4, Abr, Slc6a4, Nsrp1, Mir423, Ssh2, Coro6,
Ankrd13b, Git1, Trp53i13, Myo18a, Sez6, Phf12, Flot2, Traf4, Mir7653, Bltp2, Unc119, Poldip2, Vma12, Nlk, Ccnq, Nf1, Rab11fip4, Mir193a, Crlf3, Rhot1, 5730455P16Rik, Zfp207, Cdk5r1, Myo1d, Tmem98,
Asic2, Tmem132e, Lig3, Gm11423, Rffl, Nle1, Rasl10b, Heatr6, Synrg, Dusp14, Tada2a, Ggnbp2, Myo19, Pigw, Znhit3, Usp32, Tbx2, 2610027K06Rik, Ints2, Med13, Rnft1, Tubd1, Rps6kb1, Ppm1e, ENSMUSG00000096205,
Hsf5, Dynll2, Vezf1, ENSMUSG00000018378, Msi2, C030037D09Rik, Coil, Dgke, Nog, ENSMUSG00000085798, Mmd, Hlf, Nme2, Spag9, Tob1, Ankrd40, Mrpl27, Eme1, Xylt2, Gm11542, Ppp1r9b, Itga3, Dlx4, Fam117a, Gm11521,
Spop, Nxph3, Zfp652, Zfp652os, Snf8, Hoxb9, Hoxb4, Skap1, ENSMUSG00000075586, Snx11, Nfe2l1, Copz2, Mir152, Sp6, Tbkbp1, Npepps, Gm11592, Socs7, ENSMUSG00000047988, Srcin1, Epop, ENSMUSG00000085586, ENSMUSG00000093004, Cisd3, Pip4k2b,
Mir8102, Snora21, Rpl23, Lasp1, Fbxo47, Gm11630, Plxdc1, Cacnb1, Gm11629, Rpl19, Cdk12, Erbb2, Ikzf3, Thra, Gm12359, Casc3, Cdc6, Rara, Gjd3, Igfbp4, Jup, P3h4, Odad4, Cnp, Kat2a,
Naglu, Ezh1, Ramp2, Nbr1, Brca1, ENSMUSG00000064702, Dusp3, Cfap97d1, Mpp3, Lsm12, Hdac5, Mir8101, Tmub2, Atxn7l3, Slc25a39, Fam171a2, Fzd2, Adam11, Gjc1, C1ql1, Nmt1, Fmnl1, Wnt9b, Nsf, Arf2,
Mettl2, Tlk2, ENSMUSG00000099681, Tanc2, Cyb561, Gm9910, Ace, Dcaf7, Limd2, ENSMUSG00000075480, Ern1, Polg2, Cep95, Ddx5, Smurf2, ENSMUSG00000099125, Kpna2, Bptf, Helz, ENSMUSG00000059706, Cacng4, ENSMUSG00000087184, Prkca, Arsg, Slc16a6,
Prkar1a, Abca5, Cog1, Sdk2, Gprc5c, Nherf1, Grin2c, Cdr2l, Kctd2, Atp5pd, Gga3, Mrps7, Mif4gd, Recql5, Sap30bp, Itgb4, H3f3b, Trim47, Rnf157, Prpsap1, Ube2o, St6galnac2, Mxra7, Mfsd11, Mgat5b,
Septin9, Syngr2, Gm20708, Afmid, Tk1, Pgs1, Cyth1, Timp2, Rbfox3, Cbx4, Ccdc40, Tbc1d16, Nptx1, Gm11762, Rptor, Chmp6, Baiap2, Gm11767, Aatk, ENSMUSG00000043993, ENSMUSG00000085501, 0610009L18Rik, Actg1, Faap100, Gcgr,
ENSMUSG00000084983, Mcrip1, Arhgdia, ENSMUSG00000102881, Sirt7, Mir6936, Mafg, Notum, Aspscr1, Cenpx, Lrrc45, Rac3, Gps1, Rfng, Dus1l, Slc16a3, Csnk1d, Tbcd, Qtgal, Dtnb, Efr3b, Adcy3, Cenpo, Ptrhd1, Itsn2,
Gm3625, Fkbp1b, Wdcp, Atad2b, Klhl29, Hs1bp3, Rhob, Pum2, Sdc1, ENSMUSG00000096940, Ttc32, Kcns3, Cyria, Trib2, ENSMUSG00000097580, Rock2, Pdia6, Odc1, Gm49326, Gm49330, Gm9229, Zfp996, Gm48525, ENSMUSG00000113570, ENSMUSG00000093908,
Gm6802, Gm48667, Gm49697, Gm49929, 1700030C10Rik, ENSMUSG00000069755, 3110053B16Rik, Gm21989, ENSMUSG00000116627, Asap2, Iah1, Gm47385, Gm47437, Grhl1, Mboat2, 2900060N12Rik, Sox11, Rnaseh1, Pxdn, Dld, Bcap29, Hbp1, Prkar2b, Ccdc71l, Nampt,
Sypl1, 4933406C10Rik, F730043M19Rik, Twist1, Hdac9, Ahr, Gm48236, Tspan13, Etv1, Arl4a, Arl4aos, Ifrd1, Gm7008, Mir1938, ENSMUSG00000112795, Prkd1, Strn3, Ap4s1, Hectd1, Heatr5a, Dtd2, Arhgap5, Npas3, Sptssa, ENSMUSG00000096349,
Snx6, Baz1a, Gm20403, Ppp2r3c, Prorp, Psma6, Nfkbia, Insm2, Ralgapa1, ENSMUSG00000046747, ENSMUSG00000092949, Nkx2-1, Foxa1, Gemin2, Trappc6b, Mia2, Fbxo33, Lrfn5, Gm527, Prpf39, Fkbp3, Fancm, Gm47870, Lrr1, Mgat2,
Rpl36al, Pole2, Gm47545, Klhdc1, Klhdc2, Sos2, L2hgdh, Dmac2l, Atl1, Map4k5, Sav1, Nin, Frmd6, ENSMUSG00000113900, Actr10, Psma3, Arid4a, Rtn1, Ppm1a, Gm26709, Six1, Cdc50b, Syt16, Ppp2r5e, Wdr89,
Sgpp1, Akap5, Hspa2, 4930426I24Rik, Plekhg3, Mir5135, Sptb, Rab15, Fut8, ENSMUSG00000112150, Tmem229b, Plekhh1, Pigh, ENSMUSG00000097729, Dcaf5, Gm26796, Susd6, Gm47941, Srsf5, ENSMUSG00000112880, Smoc1, Slc8a3, Med6, Ttc9, Map3k9,
ENSMUSG00000113303, Pcnx1, Sipa1l1, Gm48242, Rgs6, Zfyve1, Numb, Riox1, Gm26571, Acot2, Acot4, ENSMUSG00000113475, Acot3, Gm40474, Acot5, Acot6, Entpd5, Bbof1, Rnf113a2, Aldh6a1, Lin52, Syndig1l, Isca2, Npc2, Dlst,
Nek9, Tmed10, Gm47819, Jdp2, Gm47863, Gpatch2l, Vash1, Irf2bpl, Zdhhc22, Tmed8, Samd15, Ism2, Sptlc2, Snw1, Flrt2, Galc, Gm47439, Kcnk10, Ptpn21, Eml5, Gm26839, 1700064M15Rik, Efcab11, Tdp1, Nrde2,
Gm10433, Gm48296, Calm1, Atxn3, Golga5, Itpk1, Btbd7, Prima1, Otub2, Gsc, ENSMUSG00000114826, Dicer1, Clmn, Tunar, Atg2b, Gskip, Papola, Bcl11b, Ccdc85c, Eml1, Evl, Gm16596, Begain, Dlk1, Dio3,
Mir1247, Dio3os, Ppp2r5c, ENSMUSG00000113361, Dync1h1, Gm35558, Zfp839, Ankrd9, Rcor1, Traf3, Cdc42bpb, Eif5, Mark3, 2810029C07Rik, Coa8, Bag5, Klc1, Ppp1r13b, Mir203, Tmem179, Akt1, Cep170b, Btbd6, Brf1, 9230104M06Rik,
Pacs2, Tex22, Mta1, Tedc1, Tmem121, Zfp386, Esyt2, Ptprn2, Sp8, Tasor2, Klf6, Zmynd11, Ryr2, Ero1b, Lyst, Gng4, Ggps1, Arid4b, Gli3, ENSMUSG00000097806, Cdk13, Rala, ENSMUSG00000113528, Vps41, Elmo1,
Zscan12, Zkscan8, H2ac13, H2bc13, H2ac15, ENSMUSG00000105580, H3c11, H4c18, ENSMUSG00000106440, H4c9, H2bc11, H2ac11, ENSMUSG00000105433, H4c8, Gm11335, H3c7, H3c6, H1f4, H2bc4, H2ac6, ENSMUSG00000104997, H1f2, H2ac5-ps, H2ac4, H4c1,
H3c1, H1f1, Carmil1, Mrs2, Nrsn1, Mboat1, Uqcrfs1, Dusp22, Exoc2, ENSMUSG00000056257, A530084C06Rik, Foxf2, 1700018A04Rik, ENSMUSG00000098266, Gmds, ENSMUSG00000113965, Wrnip1, D930007J09Rik, Tubb2a, Psmg4, Slc22a23, Prpf4b, ENSMUSG00000113170, Cdyl, Rreb1,
Snrnp48, Bmp6, Txndc5, ENSMUSG00000114638, Elovl2, Smim13, Hivep1, Ranbp9, Mcur1, Jarid2, Mylip, Rbm24, Fam8a1, Tpmt, Kdm1b, Id4, Ptpdc1, Barx1, Phf2, ENSMUSG00000086889, Fam120a, Wnk2, Ninj1, Card19, ENSMUSG00000091383,
ENSMUSG00000106200, Cks2, Sema4d, Syk, Sptlc1, Sfxn1, Gm48623, 4833439L19Rik, Rnf44, Gprin1, Unc5a, Uimc1, Fgfr4, Nsd1, Rab24, Grk6, Prr7, Dbn1, Fam193b, Ddx46, Txndc15, Pitx1, Macroh2a1, Neurog1, Smad5,
ENSMUSG00000098328, ENSMUSG00000098614, ENSMUSG00000098732, Ubqln1, Gkap1, Kif27, Qng1, Hnrnpk, Rmi1, ENSMUSG00000021557, ENSMUSG00000114526, Naa35, Golm1, Isca1, ENSMUSG00000089875, Tut7, ENSMUSG00000114354, Dapk1, Gm3325, Zfp808, Gm49359, Zfp934, Ercc6l2, Slc35d2, Habp4,
Prxl2c, Ctsl, Ptdss1, Mterf3, Zfp748, 9430065F17Rik, Adcy2, ENSMUSG00000113121, Tent4a, Ube2ql1, Ice1, Irx1, Irx2, ENSMUSG00000093587, Irx4, Lpcat1, Nkd2, Exoc3, Sdha, Ccdc127, Ell2, ENSMUSG00000114125, Rhobtb3, Mctp1, Arb2a,
Nr2f1, Arrdc3, ENSMUSG00000089827, Lysmd3, Rasa1, Rps23, Atg10, Ssbp2, Ankrd34b, ENSMUSG00000090907, Zfyve16, Serinc5, Tent2, Homer1, Jmy, Arsb, Gm47210, Lhfpl2, Scamp1, Ap3b1, Gm9776, Gm32351, Tbca, Wdr41, Pde8b,
Aggf1, Gm48133, Fam169a, Hexb, Enc1, Arhgef28, Ankra2, Utp15, Fcho2, Tnpo1, Smn1, Marveld2, Ccnb1, Slc30a5, Pik3r1, Mast4, Erbin, Nln, Sgtb, Rnf180, Dimt1, Kif2a, 3830408C21Rik, Zswim6, Smim15,
Elovl7, Pde4d, Mir1904, Plk2, Mier3, Gm15287, Map3k1, Il6st, Plpp1, Ccno, Cspg4b, Snx18, Arl15, Fst, Gm47040, Isl1, Parp8, Hcn1, Mrps30, ENSMUSG00000097411, Paip1, Tmem267, 3110070M22Rik, Zbtb35, Pxk,
Pdhb, Ptprg, Cadps, Atxn7, Thoc7, Slc4a7, Lrrc3b, B230110C06Rik, Ngly1, Oxsm, Top2b, Gm48163, Rpl15, Nkiras1, Ube2e1, Ube2e2, Gm21738, Nid2, Rtraf, Pofut4, Zswim8, Ndst2, Camk2g, Gm30108, Ap3m1,
Samd8, Vdac2, Kcnma1, 4930519K11Rik, Dlg5, Rps24, Zcchc24, Arf4, ENSMUSG00000090861, Appl1, Il17rd, Ccdc66, Erc2, Cacna2d3, Cacna1d, Prkcd, Stimate, Nek4, Glt8d1, Spcs1, Pbrm1, Gnl3, Nisch, Bap1, Phf7,
Ncoa4, Timm23, Parg, Arhgap22, Mapk8, Gdf10, Glud1, Shld2, Bmpr1a, Wapl, ENSMUSG00000115007, Grid1, Ccser2, Nrg3, Tspan14, Txndc16, Gpr137c, Ero1a, Styx, Gnpnat1, Fermt2, Ddhd1, Mir5131, Cdkn3, Gmfb,
Ktn1, Naa30, Osgep, Apex1, Arhgef40, Hnrnpc, Supt16, ENSMUSG00000097533, Mrpl52, Mmp14, Prmt5, 4931414P19Rik, Acin1, 1700123O20Rik, Homez, Pabpn1, Carmil3, Rnf31, Psme2, Rabggta, Dhrs1, Nop9, Ltb4r2, Cbln3, Khnyn,
Zmym5, Gm8983, Zmym2, Ift88, Il17d, Xpo4, Lats2, Gm49361, Zdhhc20, Micu2, ENSMUSG00000097303, Fgf9, Cab39l, Setdb2, Shisa2, Amer2, Mipep, Mipepos, Ebpl, Spryd7, Trim13, Fam124a, Ints6, Fdft1, Xkr6,
ENSMUSG00000087652, Sox7, Kif13b, Extl3, Fzd3, Gm48449, Pbk, Trim35, 1700001G11Rik, Bnip3l, Ppp2r2a, Dock5, Rhobtb2, Ppp3cc, Polr3d, Mir320, Bmp1, Fhip2b, Dmtn, Xpo7, Fndc3a, Rcbtb2, Itm2b, Med4, Sucla2,
Lrch1, Cog3, Slc25a30, Tsc22d1, Serp2, Ccdc122, Lacc1, Dgkh, Vwa8, Kbtbd7, Tdrd3, Uchl3, Mir5130, Kctd12, Mycbp2, Pou4f1, Rbm26, Ndfip2, Spry2, Sox21os1, Sox21, Abcc4, Hs6st3, Rap2a, Farp1,
Stk24, Dock9, Tm9sf2, ENSMUSG00000085615, Clybl, Gm5089, Zic2, 2610035F20Rik, ENSMUSG00000075465, Ggact, 4930594M22Rik, Tmtc4, Fbxo4, Rpl37, Dab2, Lifr, Nup155, Cplane1, Nipbl, Lmbrd2, Skp2, Dnajc21, Rai14, 4930556M19Rik, Amacr,
Npr3, Sub1, Zfr, Mtmr12, Golph3, 1810049J17Rik, Basp1, Gm5468, Myo10, Retreg1, Marchf11, Ank, Otulin, Otulinl, Trio, Ctnnd2, Marchf6, Tspyl5, Mtdh, Laptm4b, Nipal2, Stk3, Fbxo43, Rnf19a, Ankrd46,
Ywhaz, Gm34529, Ubr5, Gm49312, Fzd6, ENSMUSG00000097875, Slc25a32, Dcaf13, Rims2, Zfpm2, Oxr1, ENSMUSG00000097232, Eif3e, Sybu, Trps1, Aard, Ext1, Mtbp, Mrpl13, Derl1, Tbc1d31, 9130401M01Rik, Ntaq1, Fam91a1, Tmem65,
Rnf139, Gm49356, Ndufb9, Tatdn1, Mtss1, Sqle, Pvt1, ENSMUSG00000098998, Cyrib, Asap1, Efr3a, Kcnq3, Gm27242, Phf20l1, Khdrbs3, Ago2, Ptk2, Gm49066, ENSMUSG00000099958, Ptp4a3, Mroh5, Adgrb1, ENSMUSG00000093340, Ly6h, Zfp41,
Mafa, Pycr3, Zfp623, Zfp707, Ccdc166, Sack1h, Iqank1, Nrbp2, Cyc1, Sharpin, Maf1, Hgh1, Hsf1, Bop1, Dgat1, Scrt1, Fbxl6, Slc52a2, Cpsf1, Tonsl, Zftraf1, Arhgap39, Rpl8, Zfp647, 1110038F14Rik,
Foxred2, Card10, Cdc42ep1, Gga1, Lgals1, Nol12, H1f0, Gm49544, Gcat, Eif3l, Micall1, Tmem184b, Csnk1e, Kcnj4, Kdelr3, Ddx17, Sun2, Gm16576, Dnal4, Nptxr, Cbx6, Npcd, Cbx7, ENSMUSG00000116125, Pdgfb,
Syngr1, Mgat3, Cacna1i, Tnrc6b, Gm49512, Adsl, Sgsm3, Xpnpep3, St13, Rbx1, Ep300, ENSMUSG00000080527, ENSMUSG00000103520, L3mbtl2, Zc3h7b, Polr3h, Pmm1, Srebf2, Shisa8, Cenpm, Septin3, Ndufa6, Gm20324, Poldip3, Rnu12,
Cyb5r3, Gm49463, Pacsin2, Mcat, Ttll12, Scube1, Mpped1, Sult4a1, Samm50, Shisal1, Rtl6, Prr5, Phf21b, 5031439G07Rik, Atxn10, Wnt7b, AU022754, Ppara, Cdpf1, Pkdrej, Celsr1, Gramd4, ENSMUSG00000089680, Cerk, ENSMUSG00000086424,
Tafa5, Brd1, Panx2, Trabd, 1810021B22Rik, Selenoo, Mapk11, Ppp6r2, Sbf1, Ncaph2, Lmf2, Shank3, ENSMUSG00000086602, Kif21a, Slc2a13, Yaf2, Prickle1, Adamts20, Twf1, Tmem117, Nell2, Arid2, Scaf11, Slc38a1, Gm38144,
Pced1b, Amigo2, Slc48a1, Hdac7, Pfkm, Senp1, ENSMUSG00000097150, Asb8, Zfp641, Cacnb3, Ddx23, Kmt2d, Rhebl1, Kcnh3, Prpf40b, Tmbim6, Aqp5, Asic1, Lima1, Gm49494, Larp4, ENSMUSG00000100084, Dip2b, Slc11a2, Gm5475,
Letmd1, ENSMUSG00000097827, Dazap2, ENSMUSG00000097093, Smagp, Scn8a, Acvr1b, Tamalin, A330009N23Rik, Spryd3, Myg1, Hoxc13, Zfp385a, Itga5, Naa60, Gm20695, Trap1, Crebbp, Adcy9, Glis2, Dnaja3, Nmral1, Hmox2, Cdip1, Mgrn1,
Ppl, Nagpa, Alg1, Carhsp1, Usp7, Hapstr1, Atf7ip2, Dexi, Clec16a, Zc3h7a, Gspt1, Mir1945, Snx29, Shisa9, Mrtfb, Mpv17l, Pdxdc1, Abcc1, Snai2, Ube2v2, Prkdc, Mcm4, Cebpd, Fgd4, Mapk1,
Ypel1, Rimbp3, Hic2, Gm49573, Tmem191, Snap29, Pi4ka, Aifm3, Klhl22, Scarf2, Fam246a, Dgcr2, Gm20518, Gsc2, Dgcr6, Rtn4r, Zdhhc8, Arvcf, Comt, Txnrd2, Tbx1, Gp1bb, Septin5, Gm49601, 2510002D24Rik,
Gm28539, Yeats2, Map6d1, ENSMUSG00000116913, Parl, Eif2b5, Dvl3, Gm16618, Ece2, Clcn2, Magef1, Vps8, Tmem41a, Igf2bp2, Lpp, P3h2, Il1rap, Ccdc50, Fgf12, Mb21d2, Fam43a, Xxylt1, Ppp1r2, Dlg1, Ncbp2,
Ncbp2as2, Senp5, Pak2, Ubxn7, Fyttd1, Lrch3, Lmln, Snx4, Heg1, Itgb5, Ccdc14, Hacd2, ENSMUSG00000116840, Adcy5, Pdia5, Kpna1, ENSMUSG00000086324, Fam162a, Mix23, Rabl3, Gtf2e1, Ndufb4, Lrrc58, Poglut1, Arhgap31,
B4galt4, Igsf11, Ccdc191, Qtrt2, Zdhhc23, Naa50, Atp6v1a, Usf3, Rmp64, Gtpbp8, Nectin3, Cip2a, Dzip3, Ift57, Bbx, Cblb, Alcam, Zbtb11, ENSMUSG00000102101, Pcnp, Trmt10c, Tfg, Tomm70a, Nit2, ENSMUSG00000097876,
Filip1l, Cpox, Riox2, Arl6, 4930547E14Rik, Pros1, 4930453N24Rik, Zfp654, Cggbp1, Cadm2, Gbe1, Usp25, Btg3, D16Ertd472e, Ncam2, Mir155hg, Mrpl39, App, Hemk2, Ltn1, Usp16, Cct8, B130034C11Rik, Bach1, Scaf4,
Hunk, Mis18a, Paxbp1, 4931406G06Rik, Olig1, Il10rb, Ifnar1, Ifngr2, Donson, Gm10785, Mrps6, Slc5a3, Gm49711, Rcan1, Runx1, Cbr3, ENSMUSG00000116927, Sim2, Dyrk1a, Ets2, Psmg1, Brwd1, ENSMUSG00000117289, Dscam, Prdm15,
Zbtb21, ENSMUSG00000116838, Arid1b, Zdhhc14, Snx9, Serac1, Gtf2h5, Tulp4, Dynlt1b, Rsph3b, Gm49719, ENSMUSG00000023809, Prr18, Pde10a, Qki, Pnldc1, Wtap, Tcte2, Afdn, Gm49936, Dact2, Gm34510, Phf10, Pdcd2, Chd1,
Riok2, Gm53028, Lnpep, Zfp53, Gm50433, Zfp760, Tnfrsf12a, Gm53023, Paqr4, Srrm2, Elob, ENSMUSG00000117488, Kctd5, Atp6v0c, Tbc1d24, Tedc2, Rnps1, D330041H03Rik, Eci1, Caskin1, Tsc2, Nthl1, Nherf2, Zfp598, Noxo1,
Gfer, Hagh, Fahd1, Mrps34, Eme2, Telo2, Unkl, Baiap3, Ube2i, Gng13, Chtf18, Rpusd1, Metrn, Fbxl16, Rhot2, Mcrip2, Nme4, Pgap6, Axin1, Arhgdig, Neurl1b, Ergic1, Atp6v0e, Mir3083, Grm4,
Nudt3, Gm49741, Rps10, ENSMUSG00000087387, Gm49804, Ilrun, Bltp3a, Taf11, Anks1, Scube3, ENSMUSG00000002250, Tead3, Mapk13, Kctd20, ENSMUSG00000117080, Stk38, Cdkn1a, Cpne5, Ppil1, Gm50068, Zfand3, Gm50019, Btbd9, Gm50240, Abcg1,
Pde9a, Pknox1, ENSMUSG00000093323, Gm50455, Sik1, Notch3, Brd4, Gm26549, Wiz, Zfp871, ENSMUSG00000091968, Zfp763, Zfp414, Ndufa7, Rps28, Zbtb22, Rgl2, B3galt4, Ring1, Mir219a-1, Gm26940, Mir219c, Pbx2, C2, Zbtb12,
Ehmt2, Msh5, Abhd16a, Prrc2a, Gm17705, Ddr1, Tubb5, Mdc1, 2310061I04Rik, Gm16279, Trim26, Zfp57, Gabbr1, ENSMUSG00000106106, Cenpq, Mmut, Enpp4, Runx2, ENSMUSG00000073394, Aars2, Tmem151b, Slc35b2, Mrpl14, Tmem63b, 1600014C23Rik,
F630040K05Rik, Vegfa, Lrrc73, Dlk2, Abcc10, Zfp318, Ttbk1, Srf, Ptk7, Ppp2r5d, Ubr2, Trerf1, Gm20517, Bysl, Med20, Usp49, Tomm6, Frs3, Gm21981, Foxp4, Rftn1, Dazl, Plcl2, Satb1, ENSMUSG00000103753,
Rab5a, Kat2b, Sema6b, Tnfaip8l1, Mydgf, Kdm4b, Rpl36, Vmac, Dus3l, Clpp, Slc25a23, Fbxl17, Fer, A930002H24Rik, Man2a1, Vapa, Ppp4r1, Ankrd12, Ndufv2, Ddx11, Mtcl1, Gm49937, Rab12, Ptprm, Lama1,
Arhgap28, Tmem200c, Gm38593, Epb41l3, Zbtb14, ENSMUSG00000117069, Akain1, ENSMUSG00000096988, Dlgap1, Tgif1, Myl12b, Myl12a, Gm49909, Lpin2, Spdya, Clip4, Memo1, Spast, Slc30a6, Yipf4, Ltbp1, Crim1, ENSMUSG00000117648, Fez2, Strn,
Eif2ak2, Prkd3, Cdc42ep3, Gm17315, Cyp1b1, Atl2, Arhgef33, Gm10190, Sos1, Thumpd2, Pkdcc, Eml4, Kcng3, Mta3, ENSMUSG00000117393, Lrpprc, Prepl, Six2, Epas1, Rhoq, Socs5, Ttc7, 4833418N02Rik, Calm2, Epcam,
Kcnk12, Crem, Gm6225, Cul2, Zfp438, Zeb1, ENSMUSG00000063087, ENSMUSG00000103138, Mpp7, Wac, ENSMUSG00000117505, Ccny, Thoc1, Usp14, Rock1, Greb1l, Esco1, Mib1, Cables1, Mir1901, ENSMUSG00000097440, Npc1, Ankrd29, Ttc39c, Gm50063,
Gm49970, Zfp521, Ss18, Kctd1, Cdh2, Dsg2, B4galt6, Rnf125, Garem1, Asxl3, Ino80c, Galnt1, Fhod3, ENSMUSG00000054745, Tpgs2, AW554918, Celf4, Pik3c3, Slc25a46, ENSMUSG00000092124, Ammecr1l, Sft2d3, Camk4, ENSMUSG00000097710, Stard4,
Nrep, Gm10549, Epb41l4aos, Gm23639, Apc, Gm10548, Reep5, Brd8, Kif20a, Fam53c, Kdm3b, Egr1, Ctnna1, Snhg4, Ube2d2a, Cxxc5, ENSMUSG00000100320, Gm41693, Pura, Cystm1, Hbegf, Ndufa2, Ik, Pcdhgc3, Pcdh1,
Rnf14, Gnpda1, Ndfip1, Yipf5, Dcp2, Ythdc2, Trim36, ENSMUSG00000103616, Pggt1b, Ccdc112, Tmed7, Eif1a, Ap3s1, Atg12, Prr16, Srfbp1, Sncaip, Snx2, Snx24, Prdm6, Marchf3, C330018D20Rik, Prrc1, Fbn2, Chsy3,
Rbm22, Rps14, Ndst1, Tcof1, Hmgxb3, Slc26a2, Ppargc1b, Csnk1a1, Pcyox1l, Apcdd1, Gm50128, Onecut2, Fech, Atp8b1, Nedd4l, ENSMUSG00000114210, Malt1, Zfp532, ENSMUSG00000117992, Lman1, Gnal, Mppe1, Impa2, Afg3l2, Prelid3a,
Spire1, Ptpn2, Ldlrad4, Rnmt, Mims1, Tcf4, 4930503L19Rik, Stard6, Elac1, Mapk4, Gm9925, Myo5b, Gm23301, Smad7, Smad2, Pias2, Ark2c, Setbp1, Pard6g, Adnp2, Rbfa, Slc66a2, ENSMUSG00000097593, Kcng2, D330025C20Rik,
Gm50209, Nfatc1, Atp9b, Sall3, Gm27239, Zfp236, Gm10524, Zfp516, Ptgr3, Zfp407, Dipk1c, ENSMUSG00000089760, Cyb5a, Socs6, Tmx3, Cpt1a, Tesmin, Ppp6r3, Lrp5, 1810055G02Rik, Gm36608, Tmem134, Aip, Ppp1ca, Gm50251,
Rad9a, Gm30082, ENSMUSG00000093346, Grk2, Kdm2a, Rhod, A930001C03Rik, Syt12, Top6bl, Sptbn2, Slc29a2, Tmem151a, Cnih2, Pacs1, ENSMUSG00000118263, Drap1, AI837181, Cfl1, Ap5b1, Kat5, Rela, Sipa1, Map3k11, Pcnx3, Fam89b,
Znrd2, Gm50387, Syvn1, Znhit2, Arl2, Ehd1, Gm14963, Cdc42bpg, Men1, Map4k2, Sf1, ENSMUSG00000079467, Rasgrp2, Nrxn2, Rps6ka4, Esrra, Plcb3, Vegfb, Stip1, Cox8a, Rcor2, Mark2, Zfta, Gm24452, Polr2g,
Bscl2, Snora57, 1810009A15Rik, Mir5136, Gm49416, B3gat3, Mta2, ENSMUSG00000114220, Myrf, Syt7, Lrrc10b, Sdhaf2, Cpsf7, Ddb1, Tkfc, Vps37c, Gm336, Stx3, Patl1, Osbp, Dtx4, Fam111a, Psat1, Gnaq, Vps13a,
ENSMUSG00000046388, Rfk, Ostf1, Nmrk1, Carnmt1, D030056L22Rik, Zfand5, 1110059E24Rik, Abhd17b, Cemip2, Apba1, Entrep1, Pip5k1b, ENSMUSG00000117979, Zng1, Dmrt3, Vldlr, Glis3, Plpp6, Spata6l, Ak3, Jak2, Insl6, Ric1, A930007I19Rik,
Ermp1, Brd10, Gm50373, Gldc, Cstf2t, Minpp1, Gm54639, Atad1, Pten, Pank1, Htr7, Gm47735, Hectd2, Tnks2, Fgfbp3, Btaf1, A330032B11Rik, Marchf5, Cpeb3, Kif11, Hhex, Gm38345, Exoc6, Cep55, ENSMUSG00000069554,
Rbp4, Slc35g1, Plce1, Tbc1d12, Pdlim1, Tctn3, Entpd1, Ccnj, Tm9sf3, Lcor, Frat1, Frat2, Marveld1, Zfyve27, Crtac1, Loxl4, Cnnm1, Gm47936, Slc25a28, BC037704, Cutc, Cox15, Erlin1, Chuk, 1700039E22Rik,
Tlx1, Lbx1, Fbxw4, Fgf8, Oga, 4930505N22Rik, Ldb1, Psd, Fbxl15, Cuedc2, Trim8, Borcs7, Nt5c2, Ina, Neurl1a, Sh3pxd2a, Stn1, Slk, Sfr1, Gsto2, Sorcs1, Smndc1, ENSMUSG00000117768, Dusp5, Gm50394,
Gm50402, Pdcd4, Gpam, ENSMUSG00000118099, Tcf7l2, Adrb1, Ccdc186, Ablim1, Fhip2a, B230217O12Rik, Atrnl1, Pdzd8, Rab11fip2, ENSMUSG00000091378, ENSMUSG00000043623, Fam204a, Nanos1, Fam171a1, Rpp38, Frmd4a, Bend7, Sephs1, Mcm10, Ccdc3, Upf2,
Proser2, Taf3, ENSMUSG00000103570, Rbm17, Stam, Stamos, Nebl, Mllt10, Dnajc1, Bmi1, 4930426L09Rik, Pip4k2a, Arhgap21, Gm13375, Pdss1, ENSMUSG00000069136, Abi1, Gm13422, Cacna1b, Ehmt1, Nrarp, Rnf208, Man1b1, Uap1l1, Abca2,
Traf2, Edf1, Kcnt1, Camsap1, Ubac1, Egfl7, Gm20532, Agpat2, Dipk1b, Snhg7os, Surf4, Stkld1, Fam163b, Vav2, Gm25541, Gm13421, Rxra, Col5a1, ENSMUSG00000085766, Olfm1, Mrps2, Ralgds, Cfap77, Ntng2, 6530402F18Rik,
Rapgef1, Slc27a4, Odf2, Sptan1, Pkn3, Zer1, Endog, Spout1, Lrrc8a, ENSMUSG00000100747, Sh3glb2, Dolpp1, Crat, Ptpa, Ier5l, Prrx2, Fnbp1, Ncs1, Fubp3, Exosc2, Abl1, Fibcd1, Aif1l, Prrc2b, Uck1,
Ptges2, Naif1, Eeig1, St6galnac6, Fpgs, Cdk9, Mir2861, Mir3960, Stxbp1, Niban2, Gm13523, Garnl3, Zbtb34, Lmx1b, ENSMUSG00000052951, Mvb12b, Pbx3, Mapkap1, Gapvd1, Gm13448, Rab14, Ggta1, Dab2ip, Ttll11, Mrrf,
Rbm18, Rc3h2, Rabgap1, Strbp, Nek6, Psmb7, Nr5a1, ENSMUSG00000087164, Nr6a1, Rpl35, Scai, Ppp6c, Qtman, Zeb2, Acvr2a, Epc2, Lypd6b, Lypd6, Rif1, Arl5a, A430018G15Rik, Cacnb4, Stam2, Fmnl2, Galnt13,
Nr4a2, Gpd2, ENSMUSG00000054181, Acvr1c, Acvr1, Upp2, Pkp4, Ccdc148, Wdsub1, Baz2b, ENSMUSG00000086603, Marchf7, Fign, Cobll1, ENSMUSG00000086881, Galnt3, Gm28638, Stk39, Lrp2, Klhl23, Ssb, Ubr3, Erich2, Erich2os, Gorasp2,
Gm26558, Tlk1, Slc25a12, Itga6, Pdk1, Rapgef4, Map3k20, Sp3os, Sp9, Scrn3, Cirsr, Chn1, Hoxd13, Hoxd11, Hoxd8, ENSMUSG00000052371, Hoxd3, Hoxd1, Mtx2, Nfe2l2, E030042O20Rik, Agps, Rbm45, Osbpl6, Plekha3,
Sestd1, Itprid2, Dnajc10, Nup35, Zfp804a, Itgav, Fam171b, Slc43a1, Ssrp1, P2rx3, Ptprj, Ptpmt1, ENSMUSG00000091037, Celf1, Madd, Arfgap2, Lrp4, Ambra1, Dgkz, Creb3l1, Phf21a, Mapk8ip1, Cry2, Trp53i11, Ext2
